miglustat
Mus musculus, DrugCentral

Targets (4):
- Gaa (glucosidase, alpha, acid): pIC50 5.05; enzyme
- Gba2 (glucosidase beta 2): pIC50 6.85; enzyme
- Sis (sucrase isomaltase): pIC50 6.22; enzyme
- Ugcg (UDP-glucose ceramide glucosyltransferase): pIC50 4.64; enzyme
